Gene set: GOBP_NEGATIVE_REGULATION_OF_PEPTIDYL_THREONINE_PHOSPHORYLATION
Species: Mus musculus
Database: MSigDB 2026.2.Mm, GO biological process
Description: negative regulation of peptidyl-threonine phosphorylation
Exact source: GO:0010801

Members (10):
- Met (met proto-oncogene, receptor tyrosine kinase)
- Sirt2 (sirtuin 2)
- Hnf1a (HNF1 homeobox A)
- Ttc36 (tetratricopeptide repeat domain 36)
- Cadm4 (cell adhesion molecule 4)
- Pard3 (par-3 family cell polarity regulator)
- Dmtn (dematin actin binding protein)
- Ppp1r15a (protein phosphatase 1, regulatory subunit 15A)
- Ogt (O-linked N-acetylglucosamine (GlcNAc) transferase (UDP-N-acetylglucosamine:polypeptide-N-acetylglucosaminyl transferase))
- Grk2 (G protein-coupled receptor kinase 2)
